microRNA set: male pronucleus assembly (GO:0035039)
Species: Homo sapiens
Database: miEAA, GO Annotations indirect mature

microRNAs (1):
- hsa-miR-335-5p
